Regulator: ETV3 (ETS variant transcription factor 3)
Species: Homo sapiens
Database: RegNetwork

Targets (4):
- DDX20 (DEAD-box helicase 20)
- MMP1 (matrix metallopeptidase 1)
- NFKB1 (nuclear factor kappa B subunit 1)
- RELA (RELA proto-oncogene, NF-kB subunit)
